positive regulation of mitochondrial depolarization
Xenopus tropicalis, Gene Ontology annotations

Any process that activates, maintains or increases the frequency, rate or extent of the change in the membrane potential of the mitochondria from negative to positive.

Identifier: GO:0051901
Synonyms: up regulation of mitochondrial depolarization; up-regulation of mitochondrial depolarization; upregulation of mitochondrial depolarization
Parent terms: is a regulation of mitochondrial depolarization; is a positive regulation of membrane depolarization
Regulates: positively regulates mitochondrial depolarization
Aspect: biological process
Evidence codes: IBA biological aspect of ancestor

Genes annotated directly (1):
- mllt11 (MLLT11, transcription factor 7 cofactor): involved in, IBA
